Disease: Febrile Convulsions
Species: Homo sapiens
Database: DisGeNET, curated associations
UMLS: C0009952
Class: Disease or Syndrome

Associated genes (9):
- SCN1A (sodium voltage-gated channel alpha subunit 1): score 0.70; CTD; 3 papers
- GABRG2 (gamma-aminobutyric acid type A receptor subunit gamma2): score 0.50; CTD; 1 papers
- SCN2A (sodium voltage-gated channel alpha subunit 2): score 0.45; CTD; 1 papers
- SCN1B (sodium voltage-gated channel beta subunit 1): score 0.43; CTD; 1 papers
- STX1B (syntaxin 1B): score 0.42; CTD; 1 papers
- ANO3 (anoctamin 3): score 0.40; CTD; 1 papers
- IMPA2 (inositol monophosphatase 2): score 0.33; CTD; 1 papers
- SLC12A5 (solute carrier family 12 member 5): score 0.31; GENOMICS_ENGLAND; 1 papers
- PIGH (phosphatidylinositol glycan anchor biosynthesis class H): score 0.30; GENOMICS_ENGLAND; 1 papers
